threonine-type endopeptidase activity
Candida albicans SC5314, Gene Ontology annotations

Catalysis of the hydrolysis of internal peptide bonds in a polypeptide chain by a mechanism in which the hydroxyl group of a threonine residue at the active center acts as a nucleophile.

Identifier: GO:0004298
Synonyms: threonine endopeptidase activity
Parent terms: is a endopeptidase activity; is a threonine-type peptidase activity
Aspect: molecular function
Evidence codes: IBA biological aspect of ancestor; IEA electronic annotation

Genes annotated directly (4):
- FGR10 (Fgr10p): enables, IEA; IBA
- PRE2 (proteasome core particle subunit beta 5): enables, IEA
- PRE3 (proteasome core particle subunit beta 1): enables, IEA
- PUP1 (proteasome core particle subunit beta 2): enables, IEA
